Factor: gfzf (GST-containing FLYWCH zinc-finger protein)
Species: Drosophila melanogaster
Database: ChIP-Atlas target genes
Method: ChIP-seq peaks within 1 kb of the transcription start site, averaged over public experiments; at most 1,000 genes are listed

Genes ranked by mean peak score (1000):
ORY hoip Pka-C1 cindr ro T48 Galphai Tsp42Ee Tsp42Ed RhoU Naxe Unc-76 CG16903 E(Pc) cn CanB2 cno cib CG34376 CG34288 msn RpL8 Sin3A Amph ush
arr Frl CG42446 CG17931 CG13484 Taf1 lap CG10055 Larp4B RpL23 CG13531 pll TfIIA-L smg CG5087 COX7AL2 CG10874 CG1620 CG17746 CG10011 alt CG7655 CG17698 Tis11 CG32264
Men-b CG6051 Smyd4-4 SkpB Jasper CG15528 CG7518 CG44194 CG17327 Tlk Rala Sema1a drongo bug Diap2 CG18011 dom CG30394 UQCR-Q Usp47 DnaJ-1 eEF1alpha1 ERp60 LysRS Hecw
Not11 IntS1 Rop Ras64B fwd Tpst CG46311 Socs36E CG17681 Rim2 mfrn Gp93 eIF2Bepsilon Ocrl sli Gapdh1 PolZ1 bbc Sgt BicD MED19 CG7430 CG8230 RpL37A CG31637
Rpn13 CtsL1 srl Pglym78 CG11882 Baldspot omd flfl N CG11398 Rip11 Nup35 Cnx99A Sirup CG7227 msps nudC CG9674 eas Pp1-Y1 TppII ND-MWFE trbd dmt tmod
brv3 Pi4KIIIalpha Sos CG16888 mars drk dgt1 TfIIEalpha Sema1b HPS4 sigmar l(2)dtl Cdk12 CG9018 ACXD Tfb5 Rtnl1 CG31917 CG11788 CG10444 Boot JMJD6 Muted Iswi CG7071
CG33672 Mvk Atox1 CG9356 CG8135 BBIP1 CG12093 Atg2 cic spg Apc CG12054 Su(var)2-HP2 Sec61beta PAN2 AIMP1 Elp5 CG1275 wcy CG4949 atos CG13398 Akap200 Glo1 Rpn1
CG5886 CG14545 mRpL52 CG12107 UQCR-C2 Hipk Cypl capt Tango14 promL Mpcp2 CG43246 Hexim eIF3k woc Ugt316A1 Sfxn2 Nedd4 Mhcl Edc3 Akt Prosalpha1 Lac Prosalpha1R CtBP
CG8031 Pi3K92E Lrrk Strip Gtpx Lk6 crc Mondo Khc-73 Septin1 esc scramb2 Sk2 csw Ero1L RpS23 Tm1 Dpit47 Adf1 smash FBXO11 Ets97D mRpS26 CG13698 CG12822
Atg10 Su(var)2-10 CG6607 CG18853 CG12084 scrib sta inc HBS1 CG12025 H Tsp96F SppL nSMase hob tun SREBP Gyc76C CG42637 mms4 Nop10 CG6937 CG33107 Tbc1d8-9 CG32436
Tim10 Ppcdc Cpes CG6621 CG5569 CG42497 CG42496 Pect Dph5 CG16972 Eip63E cnc Ufd1 NaPi-III heph CG2003 Srrm234 RpL22 CG7974 mge Unc50 CG8043 CG11755 Ced-12 Spt
CG8243 CG7156 14-3-3epsilon pnut Sema2a Dronc CG6685 dlt alpha-Spec Cdc37 mld CG13625 simj mRpL13 Slbp Rpn2 CG10602 RpS15Aa CG15747 Rnb Drice cos Dhx15 Dis3 Rrp5
CG31223 Adss ena CG34199 CG16868 CG42340 CG3918 kdn Ypel ATPsyndelta ReepA Nup214 CG8093 CG11808 CG17721 Arfip egl Cks30A CG13560 TM4SF CG34355 CG33144 Fim CG5445 Ziz
Obp28a Pits p23 TSG101 Sce ATPsynC Svil hang AnxB11 Meltrin Klp98A Gug CG6983 tea CG1513 bocks CG8312 lig CG17977 sba CG31141 fax Serinc Surf6 RhoGAP92B
BTBD9 Atg8a Vti1b Vha100-2 Pex16 Pex14 awd pav CG6479 CG13551 alpha-Man-Ia CG2909 mRpL23 CG9004 Rbfox1 Cyfip Fkbp39 CG5913 roq kra SecS Uev1A RpS30 Membrin RhoGEF3
Syx7 Alp1 Crtc Fgop2 mim Syx1A CheB42c Kdm5 Tsp26A Taldo CG3735 sktl CG16935 CG13344 CG31949 RpL11 rut kri S6k CG32409 Egm CG7879 Tmep Khc CG33017
CG11537 Alg2 CG5969 CG32428 RpL3 CG6693 Eaf CG3651 scra CG31441 CG1360 Hmbs CG2211 CG13917 Jupiter CG14710 CG6073 PolE1 Sulf1 Su(var)3-3 CG7110 CG10859 Hydr2 Tg puml
TTLL12 ox eIF5B armi Dgkepsilon CG46463 Sik3 CG42855 vas solo TfIIS CG10887 ens dgo Prosbeta5 RpS17 MTF-1 CG7728 CG6664 toc TMEM216 Cks85A mRpS6 Set2 Cip4
CG1998 RpS4 CG45766 SKIP Gint3 CG42306 tefu Hsc70-4 jumu lawc Trf2 glec vlc Tbce RpLP2 RhoGAP71E CG7656 sima Plc21C AP-1gamma eIF3l dpr19 Scgbeta RpL17 Nrx-IV
CG33303 CG17202 l(2)gl NHP2 dia RpL30 Rhau GC1 CG12213 nuf Glys anchor Vps60 Polr2E mRpL34 Dg Cbl atl Syx18 schlank Spt6 Hrs CG5273 Spred BEAF-32
snRNP-U1-C gukh kkv Nmdmc Mst85C CG7044 Tbc1d22 CG1172 rho-7 plum CG8298 NtR GM130 CG11403 fl(2)d Sdc Sara CG13339 betaTub56D CG7744 CG33523 dare PDCD-5 MED10 CG30033
bigmax Hmu CG8516 CG8155 Arf6 qkr54B Tes RpS12 Adk2 Dna2 clu Sil1 CG8441 CG13784 mub babo Zip88E Tom7 CG14864 MED15 CG4297 e(y)3 Rcd-1 Sec31 Hydr1
CG18659 AdipoR RpS11 trx crb PIG-Wb Ing3 Gk2 CG5715 shrb Usp15-31 Prp38 Act42A CG4707 CG42361 CG42360 cag CG12942 CG14411 CG14408 rdgBbeta mRpL55 drpr cdi LTV1
ATPsynD l(2)09851 Tango1 Taf5 RpS13 Rheb Pex6 CSN8 CG31635 CG2931 mtTFB1 Not1 Ccdc56 Nt5c CG11658 CG10321 scny Ppat-Dpck CG33096 CG33095 spen CG33635 CG8677 Atg18b l(2)k09022
sgl mip120 WDR79 CG8089 CG7544 Lmpt EMC2B PNPase Gprk2 pAbp Sxl pbl Orai LRR Coq9 CG8281 CG30496 ck CG33679 CG30467 Gbeta76C CG8765 cype Ncoa6 CG18508
MED22 Lztr1 CG43867 TAF1B Invadolysin RpS3 Vha55 Snx3 CG30338 CG2017 CG1902 Aldh-III bun Map205 Echs1 spirit CG12065 Fib CG3085 aus mRpL15 SCaMC CtIP tamo puf
ash2 Zfrp8 Rab21 MED14 Coa7 isoQC Unc-115a Nup75 MED9 CG42518 nes Bet1 Gdap2 Rac1 Acat2 pHCl-1 Ubi-p63E Sc2 Grasp65 Sap-r kuk Keap1 CG9281 CG15601 lace
rictor Yif1 Vav RpL14 Nelf-E CG6425 ZnT63C CG14968 ebi AP-2alpha RpS27 Nup37 roh mbf1 eIF2Bdelta CG30414 tex Su(fu) CG11791 Arp1 mib1 dgt3 Prosalpha3 Cul1 CG12159
Rab5 Fbl6 Axud1 stx ras Smg6 Nmt Cmtr1 CG15375 Vta1 CG7970 Sirt1 Nup93-1 DnaJ-H Clic Oda CCT5 sp3 lbk CG10731 mi RabX1 CG33791 CG18170 CG12104
alphaTub84B Vps28 Tailor MBD-like AP-1mu Gs1l glo ClC-b COX5A rgr Lnpk slmb CG5793 Snoo CG7231 CG3548 ATPsynF pcs Med CycG mei-P22 mRpL50 CG9171 dre4 Mgat1
CG43308 alpha-Man-IIb Pgant1 Nadk1a CG18528 skd Pdss2 mRpL45 NUCB1 gpp Dmtn CG1371 Trs31 CycY Cpr CG32473 mts cdm Rack1 Ino80 Aptx RpS8 CG15514 zip uzip
sinu dx SK RpL7A Gss2 Gss1 Acadvl Nnf1a HnRNP-K CD98hc CG17186 Arc42 zda yrt tapas PAN3 CG32486 beta-Spec IntS2 alpha-Man-Ib ago Pdhb Dnz1 CG1265 CG30428
CG2059 CG1677 betaCOP CG5846 CG4658 CdGAPr CG10466 akirin Sh3beta gb LRP1 CG5815 CG14757 eIF3j Su(var)3-7 Ravus PRAS40 CG8675 poe Sec13 Rpi ATPsynCF6 RFeSP CG3744 CG31381
CG11089 r-l dmrt93B vls bwa Alg10 Ubc10 CG5033 NiPp1 CG6805 sax Nop17l CG42814 CG42813 JMJD7 CG10738 sgg mRpS21 Sap130 RfC38 Letm1 Ir60b Droj2 Csp CG4751
CG11523 Atg1 Lrch CLIP-190 DCTN5-p25 rod pygo Su(Tpl) Prp3 Mi-2 SmF Abl ZnT49B CG8778 beta-Man tzn UQCR-6.4 RpS26 Rab4 CG42239 CG3698 CG5916 Mic26-27 swa pum
porin SmydA-3 Mical Marf Ipp CG3909 mldr colt Rpt4 HINT1 QIL1 san kcc ix ast S Nap1 Tmem131 CG12384 ATPCL crok CG6583 dup SRPK snRNP-U1-70K
casp IscU CG8401 CG8379 Tnks RASSF8 Naa40 Kul CG18731 SPoCk Ask1 CG9801 Nasp mbc RhoGDI Nup98-96 CG8004 Shark RpL9 Pfdn2 Nup154 Gclc Noc1 CG1575 UBL3
Git Elp2 CG15914 icln RhoGAP54D ReepB Gnf1 CG3529 VhaM9.7-c Taf12 Ho Sgf29 RpL29 CG10492 Ube4B tacc atms Rm62 MED23 Gmer Spt5 Fak pall Smox l(2)05714
Spn CG14043 Rrp42 Prosbeta1 Cndp2 CG14252 rogdi fdl Hr78 CG7239 CG14005 Pcl Hsf CG31347 Dlip3 MED4 Clamp RpL5 CG2162 CG17490 Tsf2 Pmm2 Polr2M CG5250 CG34242
SMC6 CG6204 LSm7 BuGZ CG42324 CG32267 CG14971 CG13430 BORCS7 elm MED27 Hil CG9945 Dd CG1486 mle flw Src42A Psf3 CG7054 Sar1 muc HIPP1 CG3634 Pak3
